Set: Comatose
Species: Homo sapiens
Database: Enrichr library DisGeNET
Set type: genes associated with a disease
Resource: https://www.disgenet.org

Genes (74):
- POLG (DNA polymerase gamma, catalytic subunit)
- UCP2 (uncoupling protein 2)
- CYP2D6 (cytochrome P450 family 2 subfamily D member 6 (gene/pseudogene))
- ALDOB (aldolase, fructose-bisphosphate B)
- NDUFS4 (NADH:ubiquinone oxidoreductase subunit S4)
- TSHB (thyroid stimulating hormone subunit beta)
- MMUT (methylmalonyl-CoA mutase)
- PRF1 (perforin 1)
- PCCA (propionyl-CoA carboxylase subunit alpha)
- KCNJ11 (potassium inwardly rectifying channel subfamily J member 11)
- HNF4A (hepatocyte nuclear factor 4 alpha)
- NDUFV2 (NADH:ubiquinone oxidoreductase core subunit V2)
- NDUFS1 (NADH:ubiquinone oxidoreductase core subunit S1)
- HLCS (holocarboxylase synthetase)
- NDUFA1 (NADH:ubiquinone oxidoreductase subunit A1)
- OXT (oxytocin/neurophysin I prepropeptide)
- ABCD2 (ATP binding cassette subfamily D member 2)
- GCG (glucagon)
- GK (glycerol kinase)
- MMAB (metabolism of cobalamin associated B)
- BCKDHA (branched chain keto acid dehydrogenase E1 subunit alpha)
- NDUFB3 (NADH:ubiquinone oxidoreductase subunit B3)
- MCCC2 (methylcrotonyl-CoA carboxylase subunit 2)
- NOTCH3 (notch receptor 3)
- TIMMDC1 (translocase of inner mitochondrial membrane domain containing 1)
- SLC19A3 (solute carrier family 19 member 3)
- NDUFS2 (NADH:ubiquinone oxidoreductase core subunit S2)
- HNF1A (HNF1 homeobox A)
- NDUFAF4 (NADH:ubiquinone oxidoreductase complex assembly factor 4)
- CACNA1A (calcium voltage-gated channel subunit alpha1 A)
- KYNU (kynureninase)
- NAXE (NAD(P)HX epimerase)
- CPT2 (carnitine palmitoyltransferase 2)
- APP (amyloid beta precursor protein)
- PRNP (prion protein (Kanno blood group))
- NDUFS6 (NADH:ubiquinone oxidoreductase subunit S6)
- SLC25A13 (solute carrier family 25 member 13)
- NDUFB9 (NADH:ubiquinone oxidoreductase subunit B9)
- FBP1 (fructose-bisphosphatase 1)
- ASL (argininosuccinate lyase)
- NDUFAF1 (NADH:ubiquinone oxidoreductase complex assembly factor 1)
- IL6 (interleukin 6)
- BCKDHB (branched chain keto acid dehydrogenase E1 subunit beta)
- TTR (transthyretin)
- OTC (ornithine transcarbamylase)
- SLC25A20 (solute carrier family 25 member 20)
- ABCC8 (ATP binding cassette subfamily C member 8)
- DBT (dihydrolipoamide branched chain transacylase E2)
- SLC25A15 (solute carrier family 25 member 15)
- PCCB (propionyl-CoA carboxylase subunit beta)
- NDUFS3 (NADH:ubiquinone oxidoreductase core subunit S3)
- TMEM126B (transmembrane protein 126B)
- NDUFAF3 (NADH:ubiquinone oxidoreductase complex assembly factor 3)
- NDUFAF5 (NADH:ubiquinone oxidoreductase complex assembly factor 5)
- MCCC1 (methylcrotonyl-CoA carboxylase subunit 1)
- NDUFV1 (NADH:ubiquinone oxidoreductase core subunit V1)
- ASPA (aspartoacylase)
- ASS1 (argininosuccinate synthase 1)
- MC2R (melanocortin 2 receptor)
- ATP1A2 (ATPase Na+/K+ transporting subunit alpha 2)
- CPS1 (carbamoyl-phosphate synthase 1)
- NUBPL (NUBP iron-sulfur cluster assembly factor, mitochondrial)
- CPT1A (carnitine palmitoyltransferase 1A)
- HMGCL (3-hydroxy-3-methylglutaryl-CoA lyase)
- NAGS (N-acetylglutamate synthase)
- FOXRED1 (FAD dependent oxidoreductase domain containing 1)
- ACADM (acyl-CoA dehydrogenase medium chain)
- SLC22A5 (solute carrier family 22 member 5)
- MMAA (metabolism of cobalamin associated A)
- NDUFA11 (NADH:ubiquinone oxidoreductase subunit A11)
- NDUFAF2 (NADH:ubiquinone oxidoreductase complex assembly factor 2)
- IVD (isovaleryl-CoA dehydrogenase)
- ATP7B (ATPase copper transporting beta)
- APOE (apolipoprotein E)
